voltage-gated channel activity
Danio rerio, Gene Ontology annotations

Enables the transmembrane transfer of a solute by a channel whose open state is dependent on the voltage across the membrane in which it is embedded.

Identifier: GO:0022832
Parent terms: is a gated channel activity
Child terms with annotated genes: voltage-gated monoatomic ion channel activity (154)
Aspect: molecular function
Evidence codes: IDA direct assay; IEA electronic annotation

Genes annotated directly (4):
- tpcn1 (two pore segment channel 1): enables, IEA
- piezo1 (piezo type mechanosensitive ion channel component 1 (Er blood group)): enables, IDA PMID:29545531
- gja1b (gap junction protein alpha 1b): enables, IDA PMID:17599838
- panx1b (pannexin 1b): enables, IDA PMID:24194896

Further genes annotated to more specific terms (154):
kcnj1a.2, ano6, kcnq2b, cacng7a, kcnj19b, cacna1sa, tmc2b, kcnh4b, kcnab2b, kcnj1a.4, cacng1b, kcnj6, kcna5, grin2ba, abcc9, kcnj3b, clcn5a, hcn1, kcnh2b, si:ch73-334d15.4, kcnh7a, kcnab1a, kcnj19a, cacna1ia, kcna7,
kcnj1a.1, cacna1g, kcnj20, kcnq2a, cacng8b, grin2ca, cacna1c, grin3ba, kcna1b, cacna1db, grin2bb, kcnd2, kcnc3b, cacna2d3a, kcnk12l, kcnh1b, kcnq3, kcnv2a, kcna3a, cacna1aa, cacna1ea, hvcn1, kcnab1b, gphra, kcnh8,
kcnj10a, kcnk10b, cngk, gjd2b, kcnd1, kcna10b, kcna2a, kcnh5b, grin2db, kcnb2b, tmc2a, kcng2, kcnc3a, cacng4b, cacnb2a, cacna1ba, tmc1, kcnf1b, kcnv1, kcnq1.2, kcng3, cacna1fa, kcna3b, cacng8a, kcnh7b,
cacnb3a, cacnb1, cacna1hb, cacnb2b, kcnq1.1, grin3a, kcnk3b, grin1a, si:dkey-43k4.5, kcnj5, kcne4, kcng4b, grin2cb, kcnv2b, grin2ab, kcnc1b, cacna1fb, kcnj12a, kcnj12b, kcnb1, grin2da, hcn4, cacng3b, grin2aa, cacng5a,
kcnj4, clcn6, cacna2d2b, kcnk1b, kcnb2a, cacnb3b, kcna10a, kcnd3, kcna2b, kcnj10b, hcn4l, hcn3, hcnl1, kcnj9, cacna1ha, kcnk6, hcn2b, kcnq4, kcnh3, kcnj16a, kcnj1a.3, cacna1eb, kcnk3a, kcnab2a, kcnj3a,
pkd2, cacna1ab, cacna1bb, clcn2b, kcna1a, kcng4a, kcnj1a.6, cacna1ib, snap25a, snap25b, kcnj15, clcn1a, kcnj2b, vdac3, kcnk20, cacna1da, si:rp71-39b20.4, grin3bb, kcnj14, kcnq5a, kcnh2a, cacng2b, kcnk9, cacng6b, kcna4,
kcnq5b, cachd1, grin1b, kcnh1a
